Organism: Homo sapiens
Source: Human Phenotype Ontology gene annotations

Genes with this phenotype in their diseases (9):
- ABCD1 (ATP binding cassette subfamily D member 1): CADDS (ORPHA:369942, frequent)
- AP1S1 (adaptor related protein complex 1 subunit sigma 1): MEDNIK syndrome (OMIM:609313, 4/4)
- BCAP31 (B cell receptor associated protein 31): CADDS (ORPHA:369942, frequent)
- HSD17B4 (hydroxysteroid 17-beta dehydrogenase 4): d-bifunctional protein deficiency (OMIM:261515, 1/1)
- PEX12 (peroxisomal biogenesis factor 12): peroxisome biogenesis disorder 3A (Zellweger) (OMIM:614859, 1/1)
- PEX14 (peroxisomal biogenesis factor 14): peroxisome biogenesis disorder 13A (Zellweger) (OMIM:614887, 1/1)
- PEX2 (peroxisomal biogenesis factor 2): peroxisome biogenesis disorder 5A (Zellweger) (OMIM:614866, 3/4)
- PEX6 (peroxisomal biogenesis factor 6): peroxisome biogenesis disorder 4A (Zellweger) (OMIM:614862, 1/1)
- REPS1 (RALBP1 associated Eps domain containing 1): neurodegeneration with brain iron accumulation 7 (OMIM:617916, 1/2)

Genes in whose patients this phenotype was looked for and not seen (3):
- AMACR (alpha-methylacyl-CoA racemase): alpha-methylacyl-CoA racemase deficiency (OMIM:614307, 0/3)
- DNM1L : encephalopathy, lethal, due to defective mitochondrial peroxisomal fission 1 (OMIM:614388, 0/1)
- LAMB1 (laminin subunit beta 1): adult-onset leukoencephalopathy without lacunae (OMIM:621424, 0/2)

Further genes annotated to more specific terms (2):
PEX26, DNM1L

Phenotype: Increased circulating very long-chain fatty acid concentration
Increased concentration of very long-chain fatty acids in the blood circulation. Very long-chain fatty acids are fatty acids (FAs) with a chain-length of 22 or more carbons.
Identifier: HP:0033643
Synonyms: Increased plasma levels of very long-chain fatty acid
Parent terms: is a Abnormal circulating fatty acid concentration
Child terms with annotated genes: Elevated circulating hexacosanoic acid concentration (2)
